Organism: Sus scrofa
Source: Gene Ontology annotations
Aspect: biological process
Evidence codes: IEA electronic annotation

Genes annotated directly (2):
- PTX3 (pentraxin 3): involved in, IEA
- APCS (amyloid P component, serum): involved in, IEA

Further genes annotated to more specific terms (8):
ACOT8 ADAM10 GDPD5 ITM2A ITM2B ITM2C MESD MGAT4D

GO term: negative regulation of glycoprotein metabolic process
Any process that stops, prevents or reduces the frequency, rate or extent of glycoprotein metabolic process.
Identifier: GO:1903019
Synonyms: down regulation of glycoprotein metabolic process; down regulation of glycoprotein metabolism; down-regulation of glycoprotein metabolic process; down-regulation of glycoprotein metabolism; downregulation of glycoprotein metabolic process; downregulation of glycoprotein metabolism
Parent terms: is a negative regulation of protein metabolic process; is a regulation of glycoprotein metabolic process
Regulates: negatively regulates glycoprotein metabolic process
Child terms with annotated genes: negative regulation of glycoprotein biosynthetic process (8); negative regulation by host of viral glycoprotein metabolic process (2)
